Organism: Homo sapiens
Source: ChEA3 tissue library, skin
Content: genes co-expressed with the factor in samples of this tissue

Co-expressed genes (300):
RP11-959I15.1, POLDIP3, TRPC5, RP11-640N20.9, CCS, RP3-468K18.7, SMG6, RP11-564C24.1, RP4-738P11.4, MRAS, SEL1L2, CCDC149, C1QTNF12, CTB-33G10.1, CTA-313A17.2, SUV39H2, ACOX3, FHL3, TMEM205, MAPK11, CDK9, VEGFB, CCDC74A, THAP10, RP3-445O10.1,
RP11-255B23.1, DTNA, SLC25A11, CCIN, RPS17P5, NDFIP1, CD2BP2, FZD2, SAMD14, RFXANK, EDC3, SHISA5, MTFP1, GMPPB, RP11-312J18.5, RP11-193F5.4, PPIC, CTB-1144G6.5, CHST1, CATSPERT, SHARPIN, WRNIP1, NELFE, RP11-257K9.8, RER1,
NABP2, LRRCC1, VASP, RUSC1, OSTM1, SLC33A2, TAF10, TUBGCP6, RP11-388M20.7, TRMU, TGFBR3L, C5orf63, IDH3G, RPL37AP1, SDHAF1, NKAPL, OR7E55P, PA2G4P1, FAM174C, AVEN, ZNF580, RP11-1319K7.1, RP11-195E2.2, SIPA1, RNF26,
FBH1, NMRK1, C1orf35, RP11-10K17.3, RP3-403A15.1, MVB12A, ATP5MKP1, KCTD17, AP3D1, AC009302.2, TFPT, BOD1, LSM4, AKR7A2, TIMM8BP2, YY1AP1, BOP1, AUP1, SLC52A2, GAMT, TPM2, RRP7A, PGLS, TBL3, RAB24,
TMCO6, SRM, RP4-706A16.3, RNF25, MRPS34, UBE2M, FBXL15, AGK, CD82, EIF3G, SLC3A2, TSSC4, GAP43, RP11-137N23.1, ZNF579, INPP5K, SPMIP4, AKAP8L, VPS18, RP11-740N7.4, ULK3, ZNF319, PLAUR, RPL6P30, PTPA,
TIMP1, RPS15AP5, JMJD8, MRGBP, BLOC1S4, INPP5E, RP11-184I16.3, C1orf122, CEP131, MRPL28, MCRIP1, SLC35A4, MRPL37, TRMT61A, EGLN2, RP11-495P10.10, CHLSN, SMIM29, TIMM9, MRPS26, AC005086.1, PPP1R14B, FOXRED1, WDR46, PABPC5,
ATG4B, MRPL38, PSMC1P10, MRPL4, NDUFA13, MSRB2, DEAF1, NTMT1, MZT2B, SIRT6, RHBDD3, HSPBP1, APBB1, UNC93B1, STUB1, MYDGF, OSTCP5, ECI1, COX6C, NDUFB7, SNTA1, CHMP4B, JTB, LIMS2, PSMF1,
GPAA1, CHCHD10, SPR, TSPO, RPL35, EDF1, NACC2, TMEM160, RNF208, PPCS, PELP1, PHPT1, PTGES2, LRRFIP1, BAK1, RABAC1, TMSB10, NRBP1, TBCB, ZNF787, CTDSP1, PRDX5, SPAG11B, RPUSD1, ZBTB22,
SERTAD1, C21orf58, AKT1, PRPF31, DNASE2, FPGS, EMC8, E4F1, LAMTOR2, BAX, ERG28, LMF2, P2RX3, ADRM1, ARHGEF40, C6orf136, OXLD1, ZBTB17, SLC39A3, RPL27AP, PRELID1, TYW2, SUMF2, RTN3P1, AC133965.1,
PFN1, LMAN2, PPP1R8, EEFSEC, EIF4EBP1, TSR3, AP2S1, NELFB, MRPS2, TMEM175, CFL1, RBM42, COPE, FDX2, ZBTB45, CREM, FXYD5, TSPAN17, MYL6, RPS19BP1, RP11-163E9.2, NPDC1, URM1, VPS4A, AAMP,
RP11-640N20.6, ATP13A2, ELP5, MTHFD1L, SLC25A39, TOMM6, ZNF777, ISOC2, RP11-367E12.4, TXNL4A, MTG1, APEH, TUFM, CDK16, COPRS, SLC35E4, SARS1, COASY, DESI1, MZT2A, PIK3R2, CCDC140, RPL29, GAL, STX5,
MRPL12, SGTA, ATAD3A, SDF2L1, FLYWCH2, CDCA5, MAF1, SLX9, UQCR11, ZMYND19, PUF60, MANF, ENTPD6, MORF4L1P5, ADISSP, RAB5IF, SIGMAR1, TMED9, RP11-438E8.2, WDR54, CASTOR1, B4GALT2, MRPL41, NCLN, SENP3

Transcription factor: PREB (prolactin regulatory element binding)
